GO term: exopolyphosphatase activity
Species: Nakaseomyces glabratus CBS 138
Database: Gene Ontology annotations
Description: Catalysis of the reaction: polyphosphate(n) + H2O = polyphosphate(n-1) + phosphate.
Identifier: GO:0004309
Parent terms: is a pyrophosphatase activity
Aspect: molecular function
Evidence codes: IEA electronic annotation

Genes annotated directly (1):
- CAGL0M06765g: enables, IEA
